GO term: 4-hydroxy-3-methylbut-2-enyl diphosphate reductase activity
Species: Escherichia coli K-12
Database: Gene Ontology annotations
Description: Catalyzes the conversion of (2E)-4-hydroxy-3-methylbut-2-enyl diphosphate + 2 H+ + 2 reduced [2Fe-2S]-[ferredoxin] to isopentenyl diphosphate (IPP) and dimethylallyl diphosphate (DMAPP) releasing H2O + 2 oxidized [2Fe-2S]-[ferredoxin]. Note that (E)-4-hydroxy-3-methylbut-2-en-1-yl diphosphate is an alternative name for 1-hydroxy-2-methyl-2-(E)-butenyl 4-diphosphate.
Identifier: GO:0051745
Synonyms: 4-hydroxy-3-methylbut-2-en-1-yl diphosphate reductase activity; isopentenyl-diphosphate:NAD(P)+ oxidoreductase activity
Parent terms: is a oxidoreductase activity, acting on CH or CH2 groups, with an iron-sulfur protein as acceptor
Aspect: molecular function
Evidence codes: EXP inferred from experiment; IBA biological aspect of ancestor; IDA direct assay; IEA electronic annotation

Genes annotated directly (1):
- ispH (4-hydroxy-3-methylbut-2-enyl diphosphate reductase): enables, IDA PMID:12571359; EXP PMID:12706830; IEA; IBA
